GO term: mitochondrial polycistronic RNA processing
Species: Mus musculus
Database: Gene Ontology annotations
Description: The conversion of polycistronic RNA transcribed from a mitochondrial genome into mono- or bi-cistronic RNAs.
Identifier: GO:0140040
Parent terms: is a mitochondrial RNA processing
Aspect: biological process
Evidence codes: IEA electronic annotation; ISO sequence orthology; ISS sequence or structural similarity

Genes annotated directly (1):
- Fastkd5 (FAST kinase domains 5): involved in, ISS; IEA; ISO
